Organism: Rattus norvegicus
Source: Gene Ontology annotations
Aspect: biological process
Evidence codes: IEA electronic annotation; ISO sequence orthology

Genes annotated directly (2):
- Abl1 (ABL proto-oncogene 1, non-receptor tyrosine kinase): acts upstream of or within, ISO
- Plek (pleckstrin): involved in, IEA; ISO

GO term: phospholipase C-inhibiting G protein-coupled receptor signaling pathway
A G protein-coupled receptor signaling pathway which proceeds with inhibition of phospholipase C (PLC) activity and a subsequent decrease in the levels of cellular inositol trisphosphate (IP3) and diacylglycerol (DAG).
Identifier: GO:0030845
Synonyms: G-protein-coupled inhibitory pathway of phospholipase C; GPCR signaling pathway coupled to inhibition of phospholipase C activity; GPCR signaling pathway via inhibition of PLC; phospholipase C-inhibiting G-protein coupled receptor signaling pathway; PLC-inhibiting GPCR signaling pathway
Parent terms: is a G protein-coupled receptor signaling pathway
